sensory perception of light stimulus (GO:0050953)
Drosophila melanogaster, FlyEnrichr library GO Biological Process 2018

Set type: genes annotated to a Gene Ontology biological process

Genes (9):
CG5921, nonA, ninaG, inaC, inaD, Crys, trp, CarT, t
